nephrin
Homo sapiens, Harmonizome dataset GeneRIF Biological Term Annotations

Set type: biological term
Association: gene-biological term associations from literature-supported statements describing functions of genes
Measurement: association by literature curation

Genes (36):
- KCNMA1 (potassium calcium-activated channel subfamily M alpha 1)
- PLCG1 (phospholipase C gamma 1)
- VEGFA (vascular endothelial growth factor A)
- NCK1 (NCK adaptor protein 1)
- NPHS2 (NPHS2 stomatin family member, podocin)
- GRB2 (growth factor receptor bound protein 2)
- TNF (tumor necrosis factor)
- KIRREL1 (kirre like nephrin family adhesion molecule 1)
- SRC (SRC proto-oncogene, non-receptor tyrosine kinase)
- SH3KBP1 (SH3 domain containing kinase binding protein 1)
- ARRB2 (arrestin beta 2)
- SLC4A1 (solute carrier family 4 member 1 (Diego blood group))
- RAPH1 (Ras association (RalGDS/AF-6) and pleckstrin homology domains 1)
- CTNNB1 (catenin beta 1)
- SNAI1 (snail family transcriptional repressor 1)
- CSK (C-terminal Src kinase)
- LRRC7 (leucine rich repeat containing 7)
- PRKCA (protein kinase C alpha)
- HGF (hepatocyte growth factor)
- CD2AP (CD2 associated protein)
- NOTCH1 (notch receptor 1)
- PPARA (peroxisome proliferator activated receptor alpha)
- INPPL1 (inositol polyphosphate phosphatase like 1)
- MTOR (mechanistic target of rapamycin kinase)
- WNT1 (Wnt family member 1)
- BMP7 (bone morphogenetic protein 7)
- KIRREL2 (kirre like nephrin family adhesion molecule 2)
- AGT (angiotensinogen)
- FYN (FYN proto-oncogene, Src family tyrosine kinase)
- SIRPA (signal regulatory protein alpha)
- FLNA (filamin A)
- SYNPO (synaptopodin)
- MYO1C (myosin IC)
- NPHS1 (NPHS1 adhesion molecule, nephrin)
- KLF4 (KLF transcription factor 4)
- INS (insulin)
